Organism: Homo sapiens
Source: DoRothEA, low-confidence levels D and E
Confidence scale: A (highest, curated) to E (lowest, predicted from motifs or co-expression)

Confidence E, positive mode of regulation (274):
ABCD3, ABHD11, ABHD17C, ABT1, ACTL10, ACVR1B, ADAM28, AFG3L2, ALG11, AMACR, ANKEF1, AP1G1, AP5M1, APEH, APH1A, APPL2, ARFGEF3, ARHGAP8, ARHGEF38, ARRDC1, ARSD, ASB13, ASB16, ATF4, B3GNT4,
BCL2L15, BDH1, C1orf210, C1orf74, C2orf15, C5AR2, C5orf63, C9orf152, CACFD1, CASP3, CASP8, CCDC71, CCL28, CDC42BPG, CDS1, CIAO2A, CLDN8, CMTM4, CNDP2, CNKSR1, CNTD1, COPG1, CPSF3, CPT2, CREB3L4,
CROT, CSTF1, CSTF2, CXADR, CYB561D2, CYP2R1, DARS2, DCAF11, DDR1, DHDDS, DMAC2L, DNASE1L1, DOP1B, DSG2, DTNB, DUOX1, DUOXA1, EAF2, EAPP, EBP, EHHADH, EIF2AK1, ELAPOR1, ELF3, ELF5,
ELMO3, ENOSF1, ENTPD5, EPRS1, ERBB3, ERVK3-1, EXOSC9, FAAH, FANCD2, FASTKD3, FAT2, FBP1, FBXO38, FDXACB1, FLT1, FMO5, FOXA1, FRAT2, FUCA1, FZD6, GALNT3, GALNT7, GCNT2, GNMT, GOLGB1,
GPR160, GRAMD1C, GRAMD2A, GRID2IP, GSR, GSTO2, GTF3C2, GYPC, HLCS, HMGXB3, HOMER2, HSBP1L1, HSPA1A, HSPB1, ICA1, IFT70B, ILDR1, INTS14, IRAK4, KCNAB2, KCNQ1, KIAA0319L, KIF13B, KRT18, KRTCAP3,
LMO7, LRRC31, LSR, LTB4R2, LY75, MACROH2A1, MAD2L1BP, MAGIX, MAP10, MAP7D1, MAPK13, MARS2, MARVELD2, MARVELD3, MASP2, MCCC1, MCCC2, MCM4, MISP3, MIX23, MKRN1, MKRN2OS, MOCS3, MPPE1, MTHFD2L,
MTIF2, MUC1, N4BP1, NARS1, NCSTN, NEDD4L, NEK8, NHSL3, NIF3L1, NUDT12, NUDT22, NUP50, OCIAD2, OXLD1, OXSM, P2RX4, PARP4, PASK, PATJ, PCBD2, PDCD4, PDCD6, PEA15, PEX11B, PFKFB2,
PGAP3, PHF7, PHLDA3, PIGM, PIGO, PIGW, PLAGL2, PLCH1, PLEKHH1, PLPP6, PRKAB1, PRKCZ, PRR15L, PRR22, PRRG2, PSD4, RAB11FIP4, RAB17, RAMAC, RASSF6, RASSF7, RBBP4, REEP6, RMI1, RNF43,
SACK1F, SCNN1A, SDR42E1, SFXN2, SGPP2, SH2D3A, SHROOM3, SHTN1, SIPA1L3, SLC16A5, SLC25A10, SLC25A16, SLC25A35, SLC26A2, SLC35E3, SLC37A4, SLC39A11, SLC44A3, SLC44A4, SLC9A7, SLC9A8, SMIM22, SMPDL3B, SPCS1, SPINT2,
SPRYD4, ST3GAL3, STAP2, STARD7, STK16, STRBP, STXBP2, SWSAP1, SYNE4, TBCC, TESMIN, TFCP2L1, TIGD2, TIMCC, TMC4, TMEM102, TMEM37, TMEM45B, TMEM87A, TNK1, TOM1L1, TPRN, TRIM13, TRIM26, TRMO,
TRMT2B, TSLIG1, TST, USP3, USP43, VAV3, VWA2, ZBTB42, ZDHHC12, ZDHHC23, ZDHHC24, ZFP3, ZNF3, ZNF33A, ZNF33B, ZNF396, ZNF440, ZNF441, ZNF57, ZNF586, ZNF587, ZNF587B, ZNF69, ZSCAN16

Transcription factor: ZNF552 (zinc finger protein 552)
